# OSR1

Organism: Homo sapiens
Source: Harmonizome dataset JASPAR Predicted Human Transcription Factor Targets 2025
Set type: transcription factor
Association: target gene-transcription factor associations predicted using known transcription factor binding site motifs
Measurement: association by computational motif search

odd-skipped related transciption factor 1.  (NCBI Entrez Gene Database, 130497)

Genes (1156):
H4C15, H3C7, SLC39A13-AS1, SCYGR8, PPP1R2C, KRTAP5-11, CHURC1-FNTB, BUB1B-PAK6, FAM236C, PRR20E, SCYGR2, NEXMIF, PKN1, ASXL2, ORC4, OPN1MW3, CD99, PRDX5, BOLA2B, SCYGR7, SCYGR4, IL9R, STK32C, UGT1A9, LRRC27,
DESI2, FSHB, CHRFAM7A, AKR1B10, POLE3, MCCD1, TMEM106B, TMEM185A, NEK5, DUS2, SPNS3, STAM2, MCFD2, RBAK-RBAKDN, PM20D2, ALPP, CCDC121, NNAT, KAZALD1, SPINT2, BCAP31, GPR19, CERS6, PSMA7, GCDH,
HYCC2, FZD9, NDUFS8, POC1B-GALNT4, TAF11L12, CPNE9, EDEM1, EDAR, SNRPB, SRGAP2, PROC, CD1D, SCFD1, SCYGR10, THUMPD1, UMODL1, MEF2B, BORCS8-MEF2B, COX4I1, SCGB1C2, TRIM15, UCHL3, COMMD6, KRTAP10-4, UGT1A8,
SERPINA2, TRIM6-TRIM34, NKAP, MSH4, APOBR, ARFGEF1, MAML3, MRPS33, SH2D5, COPS2, GNPAT, FSAF1, SERINC4, PKLR, FBXO7, DDX25, PUS3, GDPD4, TACR1, KRTAP5-2, LILRA6, LSM14A, UBA6, RPF2, SIVA1,
KRTAP11-1, TAX1BP1, PPIA, ESRRA, ITGB1, GLT1D1, GP5, CDC5L, SYNDIG1L, NANOS3, DACH1, ZNF83, FAAP24, CADM2, LY6S, PRAMEF12, CTSG, TMEM250, CHURC1, PPP1R2B, RFX8, ABTB3, CPA4, DPRX, PLPP1,
LRRC4C, LCE3A, SDCBP2, TNFSF10, MAPKAPK5, P4HA1, DUOX2, DUOXA2, ANKEF1, KLHL8, TSLP, RCBTB1, EXOSC4, POLGARF, MRPL18, TCP1, TMSB4X, DNM2, USP38, MSL2, NUP43, MLF2, MATK, C5AR2, DNAJC5,
PCDH10, THUMPD3, CDY1, OR4D1, DHX36, ZG16, HLA-A, DMRTC1, FXYD6-FXYD2, KPNA7, SUN3, GIPR, ZNF735, XNDC1N, RASSF3, PLTP, KCNN4, ATP6V0A2, WT1, OPRK1, FAU, CCT5, ATPSCKMT, FAM13A, MRGPRE,
ROCK1, MTIF3, ARID1A, NUDT4, GTSF1L, NPIPA8, SLC19A1, HERC1, DAND5, PPP3CA, LPAR4, CD37, CDC27, ZNF160, MRPL34, HIRIP3, AKR1B1, SPZ1, UGT1A1, SIPA1L3, EMCN, OR2T2, PENK, CYP3A7-CYP3A51P, SQOR,
ELOF1, MANF, DCPH1, TUSC1, TFDP3, RPL15, ATRN, DMAP1, MFN2, PINX1, KLHL13, DPH5, GAS2L3, TPM2, CHIC2, PTTG1IP, LOC101928965, LRRC59, BARHL2, FFAR3, TMEM70, ELOC, ANXA5, KLHL31, MOGAT1,
HIGD1B, KCNN3, ZIM2, PEG3, LINGO4, SHISA8, YEATS2, POLR3C, RNF115, TRMT112, PLEKHJ1, NUDT4B, NDST4, PCDHGA11, MAP10, TTBK2, ZNF211, ESX1, PDE10A, GPHRA, CKLF, CKLF-CMTM1, LXN, DERL3, ABCA4,
CEP57, GDNF, GLO1, GNA12, RPUSD1, CHTF18, COLEC11, EVI5, KLHDC4, IP6K1, ZNF385B, PADI6, KRTCAP3, HNF1A, ITIH4, SLC39A1, ADAT2, PEX3, CCDC150, CDH17, PPP1CB, MARCHF10, CCDC15, SPRY2, CCZ1B,
LRIG2, XCR1, COPS8, GALM, TMEM101, SSC4D, IFT70A, IFT70B, MBD4, CD96, SULT1C4, SDSL, VWA5B2, MCF2L2, ARPC4-TTLL3, RSPH9, ITM2C, PPP2R3B, KIF27, SRRM5, LDHD, ZNF77, SPPL2C, TCERG1, MAB21L2,
ARFIP1, ZKSCAN1, ZRANB2, RBM39, CCDC50, BOD1L1, GMNN, NXPE2, PDE4B, RFXANK, KCNK13, TOMM20L, CHAMP1, DNAJB12, ZNF608, PSMB4, PLCD4, CALCOCO2, BUB1B, OSGEPL1, CMTM1, KRT79, PRRC2C, TBC1D3G, EPHA4,
TMEM86B, FMR1NB, PGBD2, DHRS7B, ECRG4, UGT1A10, OSBPL8, ZP4, METRN, PRSS55, GK2, CORO6, CFAP44, SNX27, CDH9, WBP1, ZNF777, MRPS35, TMEM191B, H3C13, PDE1A, FBXO25, CD86, SLC25A46, RTF1,
SLC13A4, OR2T3, TG, ACSS3, GPSM2, PCDHA7, TRPC4AP, PSMD7, INPP4B, ST6GALNAC2, TAF13, BMAL1, ESCO2, ATG3, GPR6, TBC1D12, ABCB8, RHEB, THNSL1, LIPE, CCNB1, ELOB, LSMEM2, TEKT4, CFAP47,
ERVW-1, TMEM278, OR10R2, CLDN34, LOC100996750, ZZZ3, CEP15, ITGBL1, ANKAR, DIPK2A, CCNH, MEIOB, CHGA, COL6A6, UBE2U, RAB27A, PIGBOS1, GET3, CLN5, SRBD1, ABHD2, ZRANB1, RPGRIP1L, CCNDBP1, ZBBX,
N4BP3, CLPP, ACSL5, SAP25, MMP10, PFDN5, IL2RG, HIGD2A, NOP16, RBM33, ALG10B, DAPK1, NDUFB3, SLC36A3, KRTAP5-10, KRTAP5-7, PLEKHA4, ZC3HAV1, ARSH, TMEM140, VPS8, GTPBP1, CDY2A, CMKLR2, CBY3,
FKBP11, USP51, XPNPEP1, RPP30, SYT12, BHMT, DPYD, PPP1R3E, ZNF69, LINC02610, ETV4, SP2, HOMER1, GATM, AFG2B, TANK, NUBP2, OR6S1, MLLT11, ATG16L1, HAVCR2, ITK, RIPOR2, TPTE, PPP1R35,
CXXC1, TSPO, POLR2H, CRISPLD2, EOGT, ZNF138, KCNJ9, STK24, FIRRM, CEP152, SMIM21, FMO4, HENMT1, PCDHGC4, PPY, GPR4, BCAT1, AKR1B15, RCAN2, PLCXD2, ECSIT, OR10X1, DUSP14, AIRE, HOXA1,
SACK1A, UNC13C, ZBP1, POLR2C, DMRT3, GDF9, TCP11X2, LY96, ZNF692, USP17L30, USP17L21, USP17L28, USP17L22, USP17L23, USP17L20, USP17L5, USP17L4, USP17L29, USP17L26, USP17L27, USP17L24, USP17L25, USP17L19, USP17L17, USP17L15,
USP17L12, USP17L11, USP17L10, USP17L18, HTR7, IL21, RAB40C, NEU3, MRPS18B, LNP1, TOMM70, NTAQ1, PCDHA6, AKIP1, TUBE1, DENND2B, EEF1AKMT1, VPS50, GLRB, TIGD2, GMPS, SKA3, MRPL57, GPR35, TPD52,
CCNI, TNNT2, TSPAN6, MRPL58, TSPAN18, MMP9, GOLGA6L22, GOLGA6L25, ZNF317, RUNX1T1, ZNF423, TFDP2, PMVK, PRSS54, GINS3, COPA, DLX2, PROS1, ARL13B, ZNF684, IFI27, ELMOD2, USP11, AP4B1, ETAA1,
CFAP418, INTS4, TMEM54, ZNF658, CCDC198, KCNMB3, TRA2B, UBE2E2, LRRN4, OR1A1, PCDHGA10, SLX9, OPCML, APOC3, PLK5, CLDN25, LDHB, IPO8, GLCE, SLC25A18, SSTR5, ENTREP2, ATG5, BSCL2, DHRS11,
HSF2, PRRC1, LIN37, SEPTIN4, RSL1D1, NCSTN, FOXJ1, TM9SF3, SLC25A43, WEE1, ASB11, PIGG, ZNF721, RNF121, AHCYL1, CIB2, IDH3A, SLC9A7, DCAF12L1, LRIG3, ZNHIT1, FAM32A, OLIG2, CHMP4B, NPR2,
ACAA2, NCOA3, GK3, EDEM3, ATP2C2, TBC1D8B, SLC25A2, FASTKD2, DAAM2, SMDT1, GALNT10, DNAJC6, ETFBKMT, CA3, ZIC5, USP9Y, CATSPERT, CRTC1, HNRNPU, WASF3, FRG1, NTM, TTLL13, SLC35A5, IDH3B,
HMGCS2, MRPL49, DEFB130A, DEFB130B, AGO4, ACP2, DCAF7, ADH7, EPS8L1, RAP1GAP, RBM5, SPACA5B, PCGF6, CLXN, ZNF696, LOC102724023, TBC1D2B, SH2D7, CAGE1, MRPS23, PRR5L, HIVEP1, PSMC1, ZNF660, ZACN,
KRTAP20-3, KIF1C-AS1, TSEN15, LGI3, SFTPC, SLFN14, ZNF700, CCT8L2, CD109, COG7, FITM2, FAAP20, RIPK2, PACSIN2, MMACHC, CCDC163, ZNF813, TAS2R10, CDKL1, CES4A, CEP164, BTN2A1, EPHA10, NTNG2, PBRM1,
STRC, MIA3, VTA1, HNRNPD, HNRNPA1L2, HMX1, LSP1, SLC35A3, AGAP9, PRKAR2A, OR51E2, OR51C1, CDRT15, RPS21, NADSYN1, DHCR7, CRCP, PLEKHF1, RNF215, ACSL1, AGBL1, ING3, RIIAD1, CYP4F8, TAC4,
SCN9A, RAET1L, CNOT6, CTXND1, TXN2, APMAP, KNDC1, GRIN2A, PTPRR, OR2A5, IFT81, THOC3, UBE2E3, NXT1, ARL3, SFXN2, TTPAL, PGPEP1L, SCYGR5, SARNP, PALD1, TYSND1, FCRLA, APOD, COX14,
ALK, SRR, PUDP, MFSD6, TUT7, CCDC39, CTSA, HIRA, STK11IP, MOGAT2, NFYB, AGL, GCNA, ANKRD46, ALAD, CDK5R2, KLHL32, FGL1, TULP4, SLC25A44, S100G, TP53RK, SLC39A3, DRG2, AMBP,
ALOX5, KIAA0408, CFAP46, SCP2D1, BPIFA1, TUNAR, RPS3A, RTN1, GPR17, G6PC2, IER5L, DNM1, ZBTB33, COX10, SMN2, SMN1, COA4, PAAF1, CHKA, ANKRD12, TGFBI, CD300E, POMK, CGRRF1, CALM2,
ADGRG4, CTAGE1, CSAD, ZNF740, CHAC2, UPK3B, ZNF197, DRICH1, FOXB2, ARMH2, DNAJC19, STRIP2, PCDH7, RNF138, ESCO1, USP22, MAP2K5, H1-1, DNAJC17, LRRC37A3, ZNF674, CEP89, MMP23B, RNF103-CHMP3, IGHMBP2,
MRPL21, HEATR6, SNRPN, UNK, ZNF449, SSH2, FGD1, RBFOX2, PUM3, BEX5, ATXN1, JAK3, DHX16, OR52W1, SRP68, EBF2, TSBP1, SCPPPQ1, ATG4D, OPN1LW, EXOC3L2, C5AR1, CNNM4, RPL31, NR0B2,
ADAMTSL3, PHLDA1, MAN2B2, ANKRD7, GAPDHS, GZMB, TRPM6, DDHD2, FOXI2, AGAP6, GTF2B, FAM180B, HPX, ZNF3, KRTAP27-1, SMC3, OR10H1, UPK1B, ENTPD7, CEMIP, REEP5, SDF2L1, STARD5, DBNL, MRPL40,
LNX1, TCEAL8, LAMP2, ACOT6, TAC1, RPL23A, AGTR1, LYST, PTP4A1, DRC11, DEFB104B, TSKS, TAF2, VDAC3, EFCC1, PLXNA1, MAEA, CDR2L, TK2, SP8, ALYREF, MNMIP1, GPR3, ZNF385D, OSBP2,
MUSK, USP24, USP25, POC1B, GFRA3, ZBTB7C, KCNC4, LLGL1, PRDX3, ZC3H8, CDK12, TIA1, GFM2, NSA2, SPDYE2B, SPDYE2, PCDHGB4, CDSN, TOMM40, UBXN4, NOVA1, BABAM1, NPY4R2, DSPP, CTSC,
KCNV2, RHOBTB2, PAPSS2, GCNT1, KCNG1, TRAF5, NEIL1, NECAP2, CBY2, PUS1, PPP1R9B, TMEM150B, CEACAM21, H3-4, OR5BS1, INCA1, STX12, SHH, DCAF15, IFNGR2, KCTD18, ABHD6, ROPN1B, ABCG4, DYM,
IFNAR2, PLLP, NUDT21, TMPO, NKAIN4, LRRC8D, ARFGAP1, CCDC184, SYCP2, BTNL9, USP8, KRTAP6-3, FAM174C, SIK2, TPX2, SYNPO, PSIP1, BROX, PNKP, SCAMP2, SP140, C2CD3, SLC16A7, POLR1A, NUCB1,
MRPL35, VPS39, PIKFYVE, TMEM191C, ATF5, MC4R, PDE1C, PYROXD2, RFT1, TMEM232, ST13, NID2, PHKA1, MSI2, EPRS1, VGLL3, RMND1, DLX4, PRIMA1, UROC1, UGP2, ORC5, SLC24A4, LPXN, NEUROD1,
RERGL, PPM1H, STK39, TMEM31, ADAM22, ADAMTS1, PIGF, NINJ2, ASPSCR1, IRF7, HRAS, SSU72, LCTL, SPAG8, KLHDC9, DNAAF5, ITIH1, SLX1A, SLX1B, RNFT1-DT, TBC1D14, TNPO1, RADX, RCOR2, CMYA5,
ATF3, ACKR4, POLR2I, USP45, RTKN, SLC22A24, MYH7B, SCO1, DNAH5, AKAP10, ARPC1A, RPAP1, RAB43, ZNF716, LAGE3, CETN1, RSPH10B, HNRNPLL, DIAPH2, METTL22, KRABD5, POLK, GNPDA1, MYH13, UCN2,
CCDC83, LCA5, HLA-G, UBR2, APIP, TSPYL5, GNAI2, OGFOD3, HEXD, CCT8, GOLGA4, TRIM50, PPFIA2, FKBP6, SBSPON, STAT5B, UTP25, SAMM50, EFCAB12, NAGS, MPZ, BMAL2, BPIFC, SEBOX, GSTM4,
NPHP4, PRKCZ, PIR, NECAB3, LCE1A, TARS1, PRNP, NANOS2, USP14, CLSTN1, PLCB3, PWWP3A, NRSN2, ZNF519, H2AC12, PWP1, GPR18, LCN10, TBL1X, ZBTB2, NAB1, GPHA2, AZIN2, GSPT1, PLPP6,
OR6M1, ZNF445, GPR32, PIK3CG, NOP9, SMCR8, TOP3A, PAPOLB, TLR9, NPIPA2, GNG10, BAD, TBCK, FCER1A, C1QTNF3, NLRP6, ENO1, NUMA1, LRTOMT, LRRC51, SPSB2, ARHGDIB, BOLA3, DUSP11, AHR,
KIF3C, GLRX, TRH, PCDHA4, PANX2, MT2A, TNFRSF6B, CCN2, SPOPL, PHPT1, PLK4, KIF22, MYO9A, CMTM7, MAGEC1, RAB8A, GPR137C, PAGE3, RAB26, CLHC1, ZNF250, TTL, GALR1, SDCCAG8, FAM133B,
MANBA, CNPY2, PWWP2A, TMEM131, UNC93B1, CHST1, SCARF1, AHNAK, CDCA7L, ANKRD18B, MRPL43, USP42, NSMCE3, VHL, TECPR1, AMDHD2, PLXDC2, FOXD4, FOXD4L6, GPRIN2, LMNTD2, PCDHB1, GABRE, RFPL2, ACTR6,
NDUFA2, TSPY10, H2AL3, RPL30, RRP1B, SECTM1

Link: https://ncbi.nlm.nih.gov/gene/130497
